# MP_DECREASED_FIBROBLAST_PROLIFERATION

Organism: Mus musculus
Source: MSigDB 2026.2.Mm, Mammalian Phenotype Ontology

reduction in the expansion rate of a fibroblast cell population by cell division

Members (115):
Dsg2, Ptges3, Dph1, Slc7a11, Glrx3, Sp2, Dcun1d1, Katnb1, Top1mt, Sesn2, Rpl29, Sirt2, Arhgap1, Clpp, Hat1, Npm1, Kif18a, Pdgfrb, Lmna, Ctc1, Gcn1, Stag1, Sprtn, Cd44, Ercc6l,
Ggct, Nbn, Txnrd2, Mxra7, Lyar, Cirbp, Uimc1, Fxn, Rnaseh2b, Ppp5c, Mcm9, Lig1, Btrc, Skil, Aktip, Ccdc6, Hdgfl2, Alg2, Atm, Brca2, Trap1, Ncoa6, Brca1, Kmt2a, Pole4,
Ptk2, Patz1, Raf1, Psme3, Hus1, Cripto, Jun, Mif, Rad54l2, Prmt6, Nedd4, Lrwd1, Mad2l1bp, Lzts1, Babam2, Slk, Ep300, Ncoa4, Sod1, Lig4, Fen1, Ybx1, Inca1, Fbxo22, Myc,
Stip1, Ppp1r13l, Fn1, Bub1, Phc2, Topors, Rheb, Tln2, Sertad2, Dnm1l, Ube2o, Jund, Dkc1, Oga, Mapk3, Map3k7, Itgb1, Kat2a, Fndc3b, Gnl3, Smarcal1, Mcm8, Mcm4, Cbx2, Shmt2,
Wasl, Txnrd1, Recql, Med31, Rnf8, BC004004, Igfbp7, Med1, Polb, Zfp768, Pik3cb, Rbm3, Eif3e, P2rx2, Hspb1

Exact source: MP:0011704
